# Uveoretinal Coloboma

Organism: Homo sapiens
Source: Harmonizome dataset DisGeNET Gene-Disease Associations
Set type: disease
Association: gene-disease associations curated from genetic association studies
Measurement: genetic association by data aggregation from genome-wide association and other genetic association studies

Genes (8):
- ACTG1 (actin gamma 1)
- SALL2 (spalt like transcription factor 2)
- ALDH7A1 (aldehyde dehydrogenase 7 family member A1)
- PAX6 (paired box 6)
- SLBP (stem-loop histone mRNA binding protein)
- PAX2 (paired box 2)
- LAMB1 (laminin subunit beta 1)
- ACTB (actin beta)

Link: https://www.disgenet.org/browser/0/1/0/C4554007
